# protein o-linked mannosylation

Organism: Homo sapiens
Source: Harmonizome dataset GO Biological Process Annotations 2015
Set type: biological process

The transfer of mannose from dolichyl activated mannose to the hydroxyl group of a seryl or threonyl residue of a protein acceptor molecule, to form an O-linked protein-sugar linkage. (Gene Ontology, GO_0035269)

Genes (14):
LARGE1, RXYLT1, FKTN, CRPPA, LARGE2, DPM2, SDF2, POMT1, POMGNT2, B3GNT1, FKRP, POMT2, DPM3, DPM1

Link: http://amigo.geneontology.org/amigo/term/GO:0035269
